Signaling by Aurora kinases
Rattus norvegicus, NCI-Nature Pathway Interaction Database, Enrichment Map gene sets

Note: members projected from human orthologs

Genes (3):
- Aurkc (aurora kinase C)
- Aurka (aurora kinase A)
- Aurkb (aurora kinase B)
